# Camurati-Engelmann disease 2

Organism: Danio rerio
Source: Alliance of Genome Resources disease annotations
Evidence codes: IEA electronic annotation

An osteosclerosis characterized by progressive diaphyseal dysplasia, associated with a waddling gait, muscle weakness, and severe leg pain that has material basis in heterozygous mutation in the TGFB2 gene on chromosome 1q41.

Associated genes (1):
- tgfb2 (transforming growth factor, beta 2): implicated via orthology, IEA based on TGFB2 (Hsa)

Identifier: DOID:0061230
Synonyms: CAEND2; Camurati-Engelmann disease, type 2; Camurati-Engelmann disease, type II; progressive diaphyseal dysplasia with striations of the bones
Parent terms: is a autosomal dominant disease; is a Camurati-Engelmann disease
